Gene set: Decreased NK Cell Number (MP:0008045)
Species: Mus musculus
Database: Enrichr library KOMP2 Mouse Phenotypes 2022
Set type: genes associated with a phenotype
Resource: https://www.mousephenotype.org/

Genes (22):
Agpat5, Arpc1b, Bach2, Cd200, Clk1, Cog6, Duoxa2, Flt3, Gmds, Marchf7, Ncf2, Nr1d1, Nub1, Parp1, Parvb, Pepd, Rcc1l, Sik3, Sla2, Spink14, Tmem127, Tmprss6
